Organism: Xenopus laevis
Source: Alliance of Genome Resources disease annotations
Evidence codes: IEA electronic annotation

Associated genes (1):
- vapb.S (VAMP (vesicle-associated membrane protein)-associated protein B and C S homeolog): implicated via orthology, IEA based on VAPB (Hsa)

Disease: autosomal dominant adult-onset proximal spinal muscular atrophy
A spinal muscular atrophy characterized by adult-onset of slowly progressive, proximal muscular weakness with fasciculations and absent/hypoactive deep tendon reflexes, without bulbar or pyramidal involvement that has material basis in heterozygous mutation in VAPB on 20q13.
Identifier: DOID:0111194
Synonyms: autosomal dominant adult-onset proximal SMA; autosomal dominant late-onset spinal muscular atrophy, Finkel type; Finkel disease; Finkel Late-Adult Type SMA; SMAFK; SPINAL MUSCULAR ATROPHY, LATE-ONSET, FINKEL TYPE
Parent terms: is a spinal muscular atrophy
